microtubule nucleator activity
Xenopus tropicalis, Gene Ontology annotations

The action of a molecule that provides a shape mimicking the end of a microtubule to seed the formation of a new microtubule via self-assembly.

Identifier: GO:0140490
Synonyms: microtubule nucleation template activity
Parent terms: is a molecular template activity
Aspect: molecular function
Evidence codes: IBA biological aspect of ancestor

Genes annotated directly (1):
- tubg1 (tubulin gamma 1): enables, IBA
